# regulation of protein localization to synapse

Organism: Mus musculus
Source: Gene Ontology annotations
Aspect: biological process
Evidence codes: IDA direct assay; IEA electronic annotation; IMP mutant phenotype; ISO sequence orthology

Any process that modulates the frequency, rate or extent of protein localization to synapse.

Genes annotated directly (2):
- Dlg1 (discs large MAGUK scaffold protein 1): involved in, IDA (has input Adam10; happens during long-term synaptic depression) PMID:23676497; IEA; ISO
- Abhd17b (abhydrolase domain containing 17B): involved in, IMP (has input UniProtKB:P31016) PMID:27307232

Further genes annotated to more specific terms (35):
- Hras (Hras proto-oncogene, GTPase)
- Gpc6 (glypican 6)
- Ogt (O-linked N-acetylglucosamine (GlcNAc) transferase (UDP-N-acetylglucosamine:polypeptide-N-acetylglucosaminyl transferase))
- Exoc4 (exocyst complex component 4)
- Gpc4 (glypican 4)
- Kif2c (kinesin family member 2C)
- Nlgn3 (neuroligin 3)
- Traf6 (TNF receptor-associated factor 6)
- Mapt (microtubule-associated protein tau)
- Gsk3b (glycogen synthase kinase 3 beta)
- Neto2 (neuropilin (NRP) and tolloid (TLL)-like 2)
- Tmem108 (transmembrane protein 108)
- Vps26b (VPS26 retromer complex component B)
- Neto1 (neuropilin (NRP) and tolloid (TLL)-like 1)
- Rap1a (Rap1a member of RAS oncogene family)
- Map2k1 (mitogen-activated protein kinase kinase 1)
- Adam10 (a disintegrin and metallopeptidase domain 10)
- Olfm1 (olfactomedin 1)
- Arhgap44 (Rho GTPase activating protein 44)
- Gabarap (gamma-aminobutyric acid receptor associated protein)
- Dag1 (dystroglycan 1)
- Prkcz (protein kinase C, zeta)
- Rapgef4 (Rap guanine nucleotide exchange factor (GEF) 4)
- Nlgn1 (neuroligin 1)
- Cacna2d2 (calcium channel, voltage-dependent, alpha 2/delta subunit 2)
- Magi2 (membrane associated guanylate kinase, WW and PDZ domain containing 2)
- Nlgn2 (neuroligin 2)
- Ghsr (growth hormone secretagogue receptor)
- Tnik (TRAF2 and NCK interacting kinase)
- Epb41l3 (erythrocyte membrane protein band 4.1 like 3)
- Iqsec2 (IQ motif and Sec7 domain 2)
- Gripap1 (GRIP1 associated protein 1)
- Nbea (neurobeachin)
- Kalrn (kalirin, RhoGEF kinase)
- Camk2a (calcium/calmodulin-dependent protein kinase II alpha)

Identifier: GO:1902473
Synonyms: regulation of protein localisation to synapse
Parent terms: is a regulation of protein localization
Regulates: regulates protein localization to synapse
Child terms with annotated genes: regulation of neurotransmitter receptor localization to postsynaptic specialization membrane (29); regulation of neurotransmitter receptor transport, endosome to postsynaptic membrane (2); positive regulation of protein localization to synapse (4)
